# mmu-miR-126a-5p

Organism: Mus musculus
Source: Enrichr library miRTarBase 2017
Set type: experimentally supported targets of a microRNA
Resource: http://mirtarbase.mbc.nctu.edu.tw/

Genes (52):
- Zc3h12a (zinc finger CCCH type containing 12A)
- ACSM2A
- Tafa2 (TAFA chemokine like family member 2)
- Sele (selectin, endothelial cell)
- Ssx2ip (SSX family member 2 interacting protein)
- ZNF605
- Fam161b (family with sequence similarity 161, member B)
- C1ORF189
- Wdr41 (WD repeat domain 41)
- Rinl (Ras and Rab interactor-like)
- Ca5b (carbonic anhydrase 5B)
- Gcm2 (glial cells missing homolog 2)
- Onecut2 (one cut domain, family member 2)
- Cimip2b (ciliary microtubule inner protein 2B)
- Lrrc32 (leucine rich repeat containing 32)
- Sdk1 (sidekick cell adhesion molecule 1)
- Mboat1 (membrane bound O-acyltransferase domain containing 1)
- Rbm8a (RNA binding motif protein 8a)
- Scyl3 (SCY1-like 3 (S. cerevisiae))
- HLA-A
- Alcam (activated leukocyte cell adhesion molecule)
- Il10rb (interleukin 10 receptor, beta)
- Shh (sonic hedgehog signaling molecule)
- C8ORF34
- Kcnk6 (potassium inwardly-rectifying channel, subfamily K, member 6)
- Wbp4 (WW domain binding protein 4)
- Kras (Kras proto-oncogene, GTPase)
- Klhl31 (kelch-like 31)
- Mthfs (5, 10-methenyltetrahydrofolate synthetase)
- Gask1b (golgi associated kinase 1B)
- Rabggta (Rab geranylgeranyl transferase, a subunit)
- Rxfp3 (relaxin family peptide receptor 3)
- Pola2 (polymerase (DNA directed), alpha 2)
- Ttc39b (tetratricopeptide repeat domain 39B)
- Pcdhb12 (protocadherin beta 12)
- Rassf9 (Ras association (RalGDS/AF-6) domain family (N-terminal) member 9)
- Cadm1 (cell adhesion molecule 1)
- Chd8 (chromodomain helicase DNA binding protein 8)
- Tal1 (T cell acute lymphocytic leukemia 1)
- Ogdh (oxoglutarate (alpha-ketoglutarate) dehydrogenase (lipoamide))
- Gfpt1 (glutamine fructose-6-phosphate transaminase 1)
- Rab3c (RAB3C, member RAS oncogene family)
- Stpg2 (sperm tail PG rich repeat containing 2)
- Rccd1 (RCC1 domain containing 1)
- Phf13 (PHD finger protein 13)
- Spata4 (spermatogenesis associated 4)
- Mtfmt (mitochondrial methionyl-tRNA formyltransferase)
- Runx1 (runt related transcription factor 1)
- Arhgef33 (Rho guanine nucleotide exchange factor 33)
- Prr18 (proline rich 18)
- Pcdhb4 (protocadherin beta 4)
- Phkg1 (phosphorylase kinase gamma 1)
